GO term: tetrapyrrole biosynthetic process
Species: Candida albicans SC5314
Database: Gene Ontology annotations
Description: The chemical reactions and pathways leading to the formation of tetrapyrroles, natural pigments containing four pyrrole rings joined by one-carbon units linking position 2 of one pyrrole ring to position 5 of the next.
Identifier: GO:0033014
Synonyms: tetrapyrrole anabolism; tetrapyrrole biosynthesis; tetrapyrrole formation; tetrapyrrole synthesis
Parent terms: is a biosynthetic process; is a tetrapyrrole metabolic process
Child terms with annotated genes: porphyrin-containing compound biosynthetic process (12)
Aspect: biological process
Evidence codes: IEA electronic annotation

Genes annotated directly (2):
- HEM4 (uroporphyrinogen-III synthase): acts upstream of or within, IEA
- HEM2 (porphobilinogen synthase): acts upstream of or within, IEA

Further genes annotated to more specific terms (10):
HEM1, COX15, CAALFM_C502040WA, HEM13, HEM14, HEM15, MET8, CAALFM_C210860CA, HEM3, MET1
